GO term: glycine import into mitochondrion
Species: Xenopus tropicalis
Database: Gene Ontology annotations
Description: The process in which glycine is transported from the cytosol into the mitochondrial matrix.
Identifier: GO:1904983
Synonyms: transmembrane glycine transport from cytosol to mitochondrion
Parent terms: is a amino acid transmembrane transport; is a glycine transport; is a import into the mitochondrion; is a carboxylic acid transmembrane transport
Aspect: biological process
Evidence codes: IBA biological aspect of ancestor; IEA electronic annotation

Genes annotated directly (1):
- slc25a38 (solute carrier family 25 member 38): acts upstream of or within, IEA | involved in, IBA
